Organism: Arabidopsis thaliana
Source: Gene Ontology annotations
Aspect: molecular function
Evidence codes: IBA biological aspect of ancestor; IDA direct assay; IEA electronic annotation; IMP mutant phenotype

Genes annotated directly (2):
- AT3G56840 (FAD-dependent oxidoreductase family protein): enables, IDA PMID:26203119; IEA; IBA
- D2HGDH (FAD-linked oxidases family protein): enables, IDA PMID:23551974; IMP PMID:23551974

GO term: (S)-2-hydroxyglutarate dehydrogenase activity
Catalysis of the reaction: (S)-2-hydroxyglutarate + acceptor = 2-oxoglutarate + reduced acceptor.
Identifier: GO:0047545
Parent terms: is a oxidoreductase activity, acting on CH-OH group of donors
